Gene set: abnormal vascular endothelial cell development
Species: Mus musculus (genes given as human orthologs)
Database: Harmonizome dataset MPO Gene-Phenotype Associations
Description: anomaly in the differentiation of the cells that line the vasculature (Mammalian Phenotype Ontology, MP_0003542)
Link: http://www.informatics.jax.org/searches/Phat.cgi?id=MP:0003542
Set type: phenotype
Association: gene-phenotype associations from phenotyping studies of knockout mice
Measurement: association by various assays depending on phenotype

Genes (25):
ARHGEF4, CCM2, CDH5, CREBBP, DOCK1, ECSCR, FGF2, GBX2, HPRT1, MAP2K1, MAPK7, MED1, MEF2C, OTULIN, PLCG1, PLXND1, POFUT2, PTK2, PTK2B, RASA3, RASIP1, TGFB1, TIE1, VEGFA, WASF2
